microRNA set: ANXA1
Species: Homo sapiens
Database: miEAA, NPInter mature

microRNAs (6):
hsa-miR-21-3p, hsa-miR-543, hsa-miR-374b-3p, hsa-miR-410-3p, hsa-miR-374a-3p, hsa-miR-590-3p
